Organism: Mus musculus
Source: miEAA, Cellular miRNAome Highly expressed mature

microRNAs (11):
mmu-let-7b-5p, mmu-let-7c-5p, mmu-let-7f-5p, mmu-let-7g-5p, mmu-let-7i-5p, mmu-miR-142a-5p, mmu-miR-155-5p, mmu-miR-16-5p, mmu-miR-21a-5p, mmu-miR-26a-5p, mmu-miR-26b-5p

microRNA set: Highly expressed in CD27 IgD cell
